# acid phosphatase activity

Organism: Homo sapiens
Source: Harmonizome dataset GO Molecular Function Annotations 2015
Set type: molecular function

Catalysis of the reaction: an orthophosphoric monoester + H2O = an alcohol + phosphate, with an acid pH optimum. (Gene Ontology, GO_0003993)

Genes (11):
- ACP1 (acid phosphatase 1)
- ACP2 (acid phosphatase 2, lysosomal)
- ACP3 (acid phosphatase 3)
- ACP4 (acid phosphatase 4)
- ACP5 (acid phosphatase 5, tartrate resistant)
- ACP6 (acid phosphatase 6, lysophosphatidic)
- ACP7 (acid phosphatase 7, tartrate resistant (putative))
- MINPP1 (multiple inositol-polyphosphate phosphatase 1)
- PPIP5K1 (diphosphoinositol pentakisphosphate kinase 1)
- PPIP5K2 (diphosphoinositol pentakisphosphate kinase 2)
- PXYLP1 (2-phosphoxylose phosphatase 1)

Link: http://amigo.geneontology.org/amigo/term/GO:0003993
